Organism: Homo sapiens
Source: Gene Ontology annotations
Aspect: biological process
Evidence codes: EXP inferred from experiment; IBA biological aspect of ancestor; IDA direct assay; IEA electronic annotation; IMP mutant phenotype; NAS non-traceable author statement; TAS traceable author statement

Genes annotated directly (27):
- ABCA10 (ATP binding cassette subfamily A member 10): involved in, IBA; IEA
- ABCA12 (ATP binding cassette subfamily A member 12): involved in, NAS PMID:12915478; IDA (occurs in keratinocyte; occurs in outer epithelium; has input glucosylceramide) PMID:16007253; TAS; IBA; 1 more
- ABCA3 (ATP binding cassette subfamily A member 3): involved in, TAS; IBA; IEA
- ABCA4 (ATP binding cassette subfamily A member 4): involved in, IEA; IBA
- ABCA5 (ATP binding cassette subfamily A member 5): involved in, TAS; IBA
- ABCA7 (ATP binding cassette subfamily A member 7): involved in, TAS
- ABCA8 (ATP binding cassette subfamily A member 8): involved in, IBA; IEA
- APOA4 (apolipoprotein A4): involved in, IDA PMID:1935934; IDA PMID:3095477; IEA
- APOA5 (apolipoprotein A5): involved in, IDA PMID:15178420; IDA PMID:18635818; IEA
- APOC3 (apolipoprotein C3): involved in, IDA PMID:18635818; IEA
- APOF (apolipoprotein F): involved in, TAS PMID:6816269
- APOL2 (apolipoprotein L2): involved in, NAS PMID:11374903; IEA
- CETP (cholesteryl ester transfer protein): involved in, IDA PMID:3818596
- CHKA (choline kinase alpha): involved in, TAS PMID:10363580
- CLN8 (CLN8 transmembrane ER and ERGIC protein): involved in, NAS PMID:12151215
- DGAT1 (diacylglycerol O-acyltransferase 1): acts upstream of positive effect, IMP PMID:15308631
- GM2A (ganglioside GM2 activator): involved in, IBA; IEA
- MFSD2B (MFSD2 lysolipid transporter B, sphingolipid): involved in, IDA PMID:29045386; IBA
- NME4 (NME/NM23 nucleoside diphosphate kinase 4): involved in, IDA PMID:23150663
- OSBP (oxysterol binding protein): involved in, EXP PMID:24209621
- PCTP (phosphatidylcholine transfer protein): involved in, NAS PMID:10542325
- PLEKHA8 (pleckstrin homology domain containing A8): involved in, IDA PMID:17687330
- PLTP (phospholipid transfer protein): involved in, IDA (has input diglyceride) PMID:9132017
- SLCO2A1 (solute carrier organic anion transporter family member 2A1): involved in, TAS PMID:8787677; IEA
- SOAT2 (sterol O-acyltransferase 2): acts upstream of positive effect, IMP PMID:15308631
- SPART (spartin): involved in, IDA PMID:38190532
- SPNS2 (SPNS lysolipid transporter 2, sphingosine-1-phosphate): involved in, IDA (has input sphingosine 1-phosphate; has input fingolimod phosphate) PMID:21084291; IBA; IEA

Genes annotated directly: involved in, IEA (24):
ESYT3, APOLD1, APOL5, APOL1, MTTP, ESYT1, CD36, APOL3, APOBR, APOB, ABCD3, SCARB1, FABP1, APOL4, APOL6, APOA2, APOLTP, APOE, ABCG8, APOD, APOA1, ESYT2, SPNS1, APOC2

Genes annotated directly: involved in, IBA (4):
- ABCA13 (ATP binding cassette subfamily A member 13)
- ABCA2 (ATP binding cassette subfamily A member 2)
- ABCA6 (ATP binding cassette subfamily A member 6)
- ABCA9 (ATP binding cassette subfamily A member 9)

Further genes annotated to more specific terms (280):
ATP8A1, ABCD4, DRD4, PLEKHA3, PLA2G5, SPX, NCOA1, RELCH, ATP10D, TRIAP1, STAR, SLC66A2, ABCG5, ACSL3, NPC2, VDAC2, PLSCR3, CRABP1, PLA2G2E, PNPLA8, ATG9A, ANO7, TSPO2, VAPB, PRELID3B,
AKR1C1, RFT1, RAB7A, ATP8B1, PLSCR5, PHETA2, PLEKHJ1, FABP5P3, ARL8B, FABP5, ANO3, SLC5A8, SLC22A2, ABCC3, RBP2, TIPE3, SLCO1B7, XKR9, VAPA, CAV1, SLC22A11, SLC25A20, SLC27A1, SLC22A7, CLN3,
STARD4, DRD3, PITPNM2, PLA2G3, ATP11C, BDKRB2, ABCB1, HSD17B13, PITPNM1, CPT1A, NR1H4, FABP4, INHBA, SLC10A1, PLSCR1, OSBPL8, STRA6, ATP9A, SYT7, STARD3, APOM, PTCH1, TRPC5, CERT1, CIDEB,
OSBPL2, SLC2A1, SURF4, ATP9B, ACSL1, FABP2, SLC44A4, SLC10A6, KCNQ1, SLC10A5, SLC10A4, PITPNB, P2RX7, ABCG4, PLA2G4A, SLC27A4, SLC22A1, OSBPL11, VPS51, ABCB11, FABP6, AKR1C4, SLC22A24, PLA2G2F, CPT2,
XKR8, APOH, NCOA2, NMB, ATP10A, PLA2G12B, GLTPD2, VPS54, SLC27A3, SLC5A7, PMP2, ABCD1, MIP, RBP4, SLC51A, TMEM41B, SLCO2B1, PLSCR4, FABP3, ABCC1, TMEM63B, UCP3, ANO6, GHRL, PSAP,
SCP2, PDZD8, SLC27A2, CPT1B, PLPPR4, NMUR2, LEP, DCTN1, ATP8B2, ATP8A2, RBP1, TPCN2, SLCO1A2, SLCO3A1, RILP, PPARG, CDC50A, GRAMD1A, ABCA1, VPS4A, PLA2G10, PRELID3A, RXRA, GLTP, ATP8B4,
LBP, LYN, PITPNM3, SLC22A9, SLCO4A1, ANO5, GRAMD1B, ATP11A, ABCC4, UCP2, SLC25A17, OSBPL6, VPS13D, STARD3NL, VPS53, CEACAM1, DRD2, OSBPL7, SLC43A3, PLSCR2, ATP10B, RPS6KB1, SLC44A5, SLCO1B3, SERINC5,
ATP8B3, GOT2, SGPP1, SERINC2, PITPNC1, SLC51B, VAT1, NOS2, NPC1, WNK4, VPS52, STARD7, VMP1, SYT1, TTPA, SERINC3, ARV1, MSR1, FABP7, RBP5, ACE, PLA2G2A, GRAMD1C, CIDEA, OC90,
PLA2G12A, CDC50B, BLTP1, SLC27A6, LIPC, OSBPL10, XKR4, PLEKHA8P1, LCAT, PRELID2, SLC10A3, FABP12, SOAT1, LDLR, SCARB2, ATP11B, PROCA1, NPC1L1, VPS13A, OSBPL3, STX12, CLPTM1L, OSBPL5, PTCH2, APOC1,
HILPDA, SLCO1B1, BLTP3B, ABCD2, PIP4K2A, PPARD, ATG9B, CLU, VPS13C, XKR7, OSBPL9, ABCB4, XKR6, ABCC11, SLCO1C1, ANO9, PLA2G1B, ABCG1, CIDEC, ATG2B, FABP9, OSBPL1A, SLC22A8, PHETA1, ANO4,
C2CD2L, LDLRAP1, SAR1B, LIPG, SLC10A2, STXBP1, ATG2A, PLA2G2C, CRABP2, PITPNA, SLC44A1, SLC22A6, STARD5, TSPO, RBP7, SLC44A2, PLA2G2D, TSKU, SLCO1B3-SLCO1B7, ARF1, MFSD2A, CES1, CPTP, PRELID1, SLC44A3,
ABCC2, SLC27A5, THRSP, LYPLA1, SERAC1

GO term: lipid transport
The directed movement of lipids into, out of or within a cell, or between cells, by means of some agent such as a transporter or pore. Lipids are compounds soluble in an organic solvent but not, or sparingly, in an aqueous solvent.
Identifier: GO:0006869
Parent terms: is a transport; part of lipid localization
Child terms with annotated genes: lipid transport involved in lipid storage (2); bile acid and bile salt transport (37); fatty acid transport (86); phospholipid transport (112); sterol transport (76); lipopolysaccharide transport (2); intracellular lipid transport (48); acylglycerol transport (4); lipid translocation (68); ceramide transport (17); glycolipid transport (8); isoprenoid transport (4); intermembrane lipid transfer (51); lipid export from cell (9); lipid import into cell (12); lipid hydroperoxide transport (2); lipid transport across blood-brain barrier (5)
